Organism: Danio rerio
Source: FishEnrichr library GO Biological Process 2018
Set type: genes annotated to a Gene Ontology biological process

Genes (9):
adi1, ahcy, ahcyl1, ahcyl2a, ahcyl2b, cnr1, cnr2, mthfr, mtrr

Set: methionine metabolic process (GO:0006555)
